MYBL2 (part 4 of 4)
Homo sapiens, Harmonizome dataset ENCODE Transcription Factor Targets

v-myb avian myeloblastosis viral oncogene homolog-like 2. The protein encoded by this gene, a member of the MYB family of transcription factor genes, is a nuclear protein involved in cell cycle progression. The encoded protein is phosphorylated by cyclin A/cyclin-dependent kinase 2 during the S-phase of the cell cycle and possesses both activator and repressor activities. It has been shown to activate the cell division cycle 2, cyclin D1, and insulin-like growth factor-binding protein 5 genes. Two transcript variants encoding different isoforms have been found for this gene. [provided by RefSeq, Jul 2013] (NCBI Entrez Gene Database, 4605)

Link: http://www.ncbi.nlm.nih.gov/gene/4605
Set type: transcription factor
Association: target gene-transcription factor associations by binding of transcription factor near transcription start site of gene
Measurement: transcription factor DNA-binding by ChIP-seq

Genes, continued:
SLC25A12, SLC25A13, SLC25A15, SLC25A16, SLC25A19, SLC25A20, SLC25A21, SLC25A22, SLC25A23, SLC25A25, SLC25A28, SLC25A3, SLC25A30, SLC25A32, SLC25A33, SLC25A34, SLC25A35, SLC25A36, SLC25A37, SLC25A38, SLC25A39, SLC25A4, SLC25A40, SLC25A42, SLC25A44,
SLC25A45, SLC25A46, SLC25A5, SLC25A5-AS1, SLC25A51, SLC25A6, SLC26A1, SLC26A11, SLC26A2, SLC26A6, SLC27A1, SLC27A2, SLC27A4, SLC27A5, SLC28A1, SLC29A3, SLC29A4, SLC2A1, SLC2A10, SLC2A11, SLC2A2, SLC2A4, SLC2A4RG, SLC2A8, SLC30A1,
SLC30A10, SLC30A4, SLC30A5, SLC30A6, SLC30A7, SLC30A9, SLC31A1, SLC33A1, SLC33A2, SLC34A3, SLC35A1, SLC35A2, SLC35A3, SLC35A5, SLC35B1, SLC35B2, SLC35B3, SLC35B4, SLC35D1, SLC35D2, SLC35E1, SLC35E2A, SLC35E2B, SLC35E3, SLC35E4,
SLC35F5, SLC35F6, SLC35G2, SLC35H1, SLC36A1, SLC37A3, SLC37A4, SLC38A1, SLC38A10, SLC38A12, SLC38A2, SLC38A3, SLC38A6, SLC38A7, SLC38A9, SLC39A1, SLC39A10, SLC39A11, SLC39A13, SLC39A14, SLC39A3, SLC39A4, SLC39A5, SLC39A6, SLC39A9,
SLC3A2, SLC40A1, SLC43A1, SLC43A2, SLC44A1, SLC45A4, SLC46A1, SLC47A1, SLC49A3, SLC49A4, SLC4A11, SLC4A1AP, SLC4A2, SLC4A7, SLC50A1, SLC51A, SLC51B, SLC5A11, SLC5A2, SLC5A3, SLC5A6, SLC5A9, SLC60A2, SLC61A1, SLC66A1,
SLC66A3, SLC67A1-AS, SLC67A2, SLC68A1, SLC6A6, SLC6A9, SLC71A1, SLC71A2, SLC71A3P, SLC75A1, SLC7A11, SLC7A2, SLC7A5, SLC7A5P1, SLC7A5P2, SLC7A6, SLC7A6OS, SLC7A9, SLC8B1, SLC9A1, SLC9A5, SLC9A8, SLC9B1, SLC9B2, SLC9D1,
SLCO1B3, SLCO2A1, SLCO4A1, SLCO4C1, SLF2, SLIRP, SLIRP-OT1, SLK, SLMAP, SLTM, SLU7, SLURP1, SLX1A, SLX1A-SULT1A3, SLX1B, SLX1B-SULT1A4, SLX4, SLX4IP, SLX9, SMA4, SMAD2, SMAD3, SMAD5, SMAD6, SMAP1,
SMARCA1, SMARCA2, SMARCA4, SMARCA5, SMARCAD1, SMARCAL1, SMARCB1, SMARCC1, SMARCC2, SMARCD1, SMARCD2, SMARCE1, SMC2, SMC3, SMC4, SMC5, SMC6, SMCHD1, SMCR8, SMDT1, SMG1, SMG5, SMG6, SMG7, SMG7-AS1,
SMG8, SMG9, SMIM11, SMIM12, SMIM13, SMIM14, SMIM15, SMIM19, SMIM20, SMIM24, SMIM26, SMIM29, SMIM3, SMIM5, SMIM7, SMIM8, SMN1, SMN2, SMNDC1, SMOC1, SMOX, SMPD2, SMPD3, SMPD4, SMPDL3A,
SMTN, SMU1, SMUG1, SMURF1, SMURF2, SMYD2, SMYD3, SMYD4, SMYD5, SNAI1, SNAI3, SNAP23, SNAP29, SNAP47, SNAPC1, SNAPC2, SNAPC3, SNAPC4, SNAPC5, SNAPIN, SNAR-A1, SNAR-A10, SNAR-A11, SNAR-A12, SNAR-A13,
SNAR-A14, SNAR-A2, SNAR-A3, SNAR-A4, SNAR-A5, SNAR-A6, SNAR-A7, SNAR-A8, SNAR-A9, SNAR-B1, SNAR-B2, SNAR-C1, SNAR-C2, SNAR-C3, SNAR-C4, SNAR-C5, SNAR-D, SND1, SNF8, SNHG1, SNHG10, SNHG11, SNHG12, SNHG20, SNHG29,
SNHG3, SNHG32, SNHG4, SNHG5, SNHG6, SNHG7, SNHG8, SNHG9, SNIP1, SNORA10, SNORA13, SNORA14B, SNORA16A, SNORA17A, SNORA17B, SNORA21, SNORA24, SNORA25, SNORA26, SNORA31, SNORA32, SNORA33, SNORA3A, SNORA41, SNORA44,
SNORA48, SNORA50C, SNORA52, SNORA55, SNORA57, SNORA6, SNORA60, SNORA61, SNORA64, SNORA67, SNORA68, SNORA70, SNORA71D, SNORA71E, SNORA78, SNORA7A, SNORA80B, SNORA84, SNORC, SNORD100, SNORD101, SNORD104, SNORD105, SNORD110, SNORD12,
SNORD121B, SNORD124, SNORD12B, SNORD12C, SNORD139, SNORD15A, SNORD17, SNORD18A, SNORD1C, SNORD2, SNORD22, SNORD24, SNORD25, SNORD26, SNORD27, SNORD28, SNORD29, SNORD31, SNORD32A, SNORD33, SNORD34, SNORD35A, SNORD35B, SNORD36A, SNORD36B,
SNORD36C, SNORD42B, SNORD43, SNORD44, SNORD45A, SNORD45C, SNORD46, SNORD47, SNORD48, SNORD49A, SNORD49B, SNORD4B, SNORD50A, SNORD50B, SNORD51, SNORD52, SNORD54, SNORD55, SNORD56B, SNORD57, SNORD58A, SNORD58B, SNORD58C, SNORD59A, SNORD60,
SNORD61, SNORD65, SNORD68, SNORD74, SNORD75, SNORD76, SNORD77, SNORD81, SNORD83A, SNORD93, SNORD95, SNORD99, SNRNP200, SNRNP25, SNRNP27, SNRNP35, SNRNP40, SNRNP48, SNRNP70, SNRPA, SNRPA1, SNRPB, SNRPB2, SNRPC, SNRPD1,
SNRPD2, SNRPD3, SNRPE, SNRPF, SNRPG, SNTA1, SNTB1, SNTB2, SNU13, SNUPN, SNW1, SNX1, SNX10, SNX11, SNX13, SNX14, SNX15, SNX17, SNX18, SNX2, SNX21, SNX24, SNX25, SNX27, SNX29,
SNX3, SNX30, SNX33, SNX4, SNX5, SNX6, SNX7, SOAT1, SOAT2, SOBP, SOCS1, SOCS3, SOCS4, SOCS5, SOCS7, SOD1, SOD2, SON, SORBS3, SORL1, SORT1, SOS1, SOS2, SOST, SOWAHC,
SOWAHD, SOX12, SOX13, SOX18, SOX4, SOX9, SP1, SP100, SP110, SP140L, SP2, SP3, SP4, SP5, SPA17, SPACA9, SPAG16, SPAG4, SPAG5, SPAG5-AS1, SPAG7, SPAG8, SPAG9, SPAST, SPATA12,
SPATA17, SPATA2, SPATA20, SPATA24, SPATA2L, SPATA33, SPATA7, SPATC1L, SPATS2, SPATS2L, SPC24, SPC25, SPCS1, SPCS2, SPCS3, SPDL1, SPECC1L, SPEF1, SPEF2, SPEN, SPEN-AS1, SPG11, SPG21, SPG7, SPHK1,
SPHK2, SPICE1, SPIDR, SPIN4, SPINDOC, SPINK4, SPIRE2, SPNS1, SPOCD1, SPOP, SPOPL, SPOUT1, SPPL2A, SPPL2B, SPPL3, SPR, SPRED1, SPRED2, SPRING1, SPRTN, SPRY1, SPRY2, SPRY4, SPRYD3, SPRYD4,
SPRYD7, SPSB1, SPSB2, SPSB3, SPTBN1, SPTLC1, SPTLC2, SPTLC3, SPTSSA, SPTY2D1, SQLE, SQOR, SQSTM1, SRA1, SRARP, SRBD1, SRC, SRCAP, SRCIN1, SRD5A1, SRD5A3, SREBF1, SREBF2, SREK1, SREK1IP1,
SRF, SRFBP1, SRGAP1, SRGAP2B, SRGAP3, SRI, SRM, SRP14, SRP19, SRP54, SRP68, SRP72, SRP9, SRPK1, SRPK2, SRPRA, SRR, SRRD, SRRM1, SRRM2, SRRM3, SRRT, SRSF1, SRSF10, SRSF11,
SRSF2, SRSF3, SRSF4, SRSF5, SRSF6, SRSF7, SRSF8, SRSF9, SRXN1, SS18, SS18L1, SS18L2, SSB, SSBP1, SSBP2, SSBP3, SSBP4, SSC4D, SSH2, SSNA1, SSR1, SSR2, SSR3, SSR4P1, SSRP1,
SSU72, SSUH2, ST13, ST20, ST20-AS1, ST20-MTHFS, ST3GAL1, ST3GAL2, ST3GAL3, ST3GAL5, ST3GAL6, ST6GAL1, ST6GALNAC6, ST7, ST7-AS1, ST7-OT4, ST7L, STAG1, STAG2, STAG3L1, STAG3L2, STAG3L3, STAG3L4, STAM, STAM2,
STAMBP, STAP2, STARD10, STARD3, STARD3NL, STARD4, STARD5, STARD7, STARD9, STAT1, STAT2, STAT3, STAT5B, STAT6, STAU1, STAU2, STBD1, STC2, STEAP1, STEAP2, STEAP3, STEEP1, STIL, STIM1, STIM2,
STIP1, STK10, STK11, STK11IP, STK16, STK17A, STK17B, STK24, STK25, STK3, STK35, STK36, STK38, STK38L, STK39, STK4, STK40, STKLD1, STMN1, STMN3, STMP1, STN1, STOM, STOML1, STOML2,
STOX1, STPG1, STPG2, STRA13, STRADA, STRADB, STRAP, STRIP1, STRN, STRN3, STT3A, STT3B, STX10, STX12, STX16, STX16-NPEPL1, STX17, STX18, STX3, STX4, STX5, STX6, STX7, STX8, STXBP1,
STXBP2, STXBP3, STXBP4, STXBP5, STXBP6, STYX, STYXL1, SUB1, SUCLA2, SUCLG1, SUCLG2, SUCO, SUDS3, SUFU, SUGCT, SUGP1, SUGP2, SUGT1, SUGT1P3, SULF2, SULT1A2, SULT1A3, SULT1A4, SULT1C2, SULT1C4,
SULT2A1, SULT2B1, SUMF1, SUMF2, SUMO1, SUMO2, SUN2, SUN5, SUOX, SUPT16H, SUPT20H, SUPT3H, SUPT4H1, SUPT5H, SUPT6H, SUPT7L, SUPV3L1, SURF4, SURF6, SUSD2, SUV39H2, SUZ12, SUZ12P1, SVIL, SVIP,
SWI5, SWSAP1, SWT1, SYAP1, SYCE3, SYDE2, SYF2, SYMPK, SYN3, SYNCRIP, SYNE4, SYNGAP1, SYNGR2, SYNGR4, SYNJ1, SYNJ2, SYNJ2BP, SYNJ2BP-COX16, SYNM, SYNRG, SYP, SYPL1, SYS1, SYS1-DBNDD2, SYT11,
SYT5, SYT7, SYTL1, SYVN1, SZRD1, SZT2, TAB1, TAB2, TAB3, TACC3, TACO1, TACR2, TADA1, TADA2A, TADA3, TAF10, TAF11, TAF12, TAF13, TAF15, TAF1A, TAF1B, TAF1C, TAF1D, TAF2,
TAF3, TAF4, TAF5, TAF6, TAF6L, TAF7, TAF8, TAF9, TAF9B, TAMM41, TANGO2, TANGO6, TAOK1, TAOK2, TAOK3, TAPBPL, TARBP1, TARBP2, TARDBP, TARS1, TARS2, TARS3, TAS1R1, TASOR, TASOR2,
TASP1, TATDN1, TATDN2, TATDN3, TAX1BP1, TAX1BP3, TBC1D10B, TBC1D10C, TBC1D12, TBC1D13, TBC1D14, TBC1D15, TBC1D16, TBC1D17, TBC1D19, TBC1D2, TBC1D20, TBC1D22A, TBC1D22B, TBC1D23, TBC1D25, TBC1D31, TBC1D32, TBC1D4, TBC1D5,
TBC1D7, TBC1D8, TBC1D9, TBCA, TBCB, TBCC, TBCCD1, TBCD, TBCE, TBCEL, TBCK, TBK1, TBL1X, TBL1XR1, TBL2, TBL3, TBP, TBPL1, TBX2, TBX3, TBX4, TBX6, TBXAS1, TCAF1, TCAF2,
TCAIM, TCAM1P, TCEA1, TCEA2, TCEA3, TCEANC, TCEANC2, TCERG1, TCF12, TCF25, TCF3, TCF7L2, TCFL5, TCHP, TCIM, TCIRG1, TCOF1, TCP1, TCP11L1, TCP11L2, TCTA, TCTN1, TCTN3, TDG, TDP1,
TDP2, TDRD3, TDRD7, TDRKH, TEAD1, TEAD4, TECPR1, TECPR2, TECR, TEDC1, TEDC2, TEFM, TEKT4P2, TELO2, TEN1, TEN1-CDK3, TENT2, TENT4A, TENT4B, TENT5A, TENT5B, TEP1, TEPSIN, TERC, TERF1,
TERF2, TERF2IP, TESC, TESK1, TESK2, TET1, TET2, TEX10, TEX14, TEX2, TEX22, TEX261, TEX264, TEX9, TF, TFAM, TFAP4, TFB1M, TFB2M, TFCP2, TFDP1, TFDP2, TFE3, TFEB, TFF3,
TFG, TFIP11, TFPI, TFPT, TFR2, TFRC, TGDS, TGFA, TGFB1, TGFBR2, TGFBRAP1, TGIF2, TGIF2-RAB5IF, TGM2, TGOLN2, TGS1, THADA, THAP1, THAP10, THAP11, THAP12, THAP2, THAP3, THAP4, THAP5,
THAP6, THAP7, THAP7-AS1, THAP8, THAP9, THBS1, THBS3, THEM4, THEM6, THG1L, THNSL1, THOC1, THOC2, THOC5, THOC6, THOP1, THPO, THRA, THRAP3, THRB, THSD1P1, THUMPD1, THUMPD2, THUMPD3, THYN1,
TIA1, TIAL1, TICRR, TIGAR, TIGD1, TIGD2, TIGD3, TIGD4, TIGD5, TIGD6, TIMCC, TIMELESS, TIMM10, TIMM10B, TIMM13, TIMM17A, TIMM17B, TIMM21, TIMM22, TIMM23, TIMM29, TIMM44, TIMM50, TIMM8B, TIMM9,
TIMMDC1, TIMP2, TIMP3, TINAG, TINAGL1, TINF2, TIPARP, TIPARP-AS1, TIPE1, TIPIN, TIPRL, TIRAP, TJAP1, TJP1, TJP2, TK1, TK2, TKFC, TKT, TLCD1, TLCD3B, TLCD4-RWDD3, TLDC2, TLE1, TLE3,
TLE6, TLN1, TLX2, TM2D1, TM2D2, TM2D3, TM4SF1, TM4SF5, TM7SF2, TM7SF3, TM9SF1, TM9SF2, TM9SF3, TM9SF4, TMA16, TMA7, TMBIM1, TMBIM4, TMBIM6, TMC6, TMC7, TMC8, TMCC1, TMCO1, TMCO6,
TMED1, TMED10, TMED2, TMED3, TMED4, TMED5, TMED6, TMED7, TMED7-TICAM2, TMED9, TMEM101, TMEM102, TMEM105, TMEM106A, TMEM106B, TMEM106C, TMEM115, TMEM116, TMEM117, TMEM120A, TMEM120B, TMEM123, TMEM126A, TMEM126B, TMEM127,
TMEM128, TMEM129, TMEM131, TMEM132A, TMEM134, TMEM135, TMEM138, TMEM139, TMEM140, TMEM141, TMEM143, TMEM144, TMEM147, TMEM14A, TMEM14B, TMEM14C, TMEM150A, TMEM160, TMEM161B, TMEM165, TMEM167A, TMEM167B, TMEM168, TMEM169, TMEM170A,
TMEM170B, TMEM175, TMEM177, TMEM179B, TMEM18, TMEM181, TMEM183A, TMEM183BP, TMEM184A, TMEM184C, TMEM185B, TMEM186, TMEM187, TMEM191A, TMEM191B, TMEM192, TMEM198, TMEM198B, TMEM203, TMEM205, TMEM208, TMEM209, TMEM212, TMEM214, TMEM216,
TMEM217, TMEM219, TMEM222, TMEM223, TMEM230, TMEM231, TMEM234, TMEM237, TMEM238, TMEM242, TMEM243, TMEM245, TMEM248, TMEM25, TMEM250, TMEM255A, TMEM256, TMEM256-PLSCR3, TMEM258, TMEM259, TMEM260, TMEM263, TMEM267, TMEM268, TMEM272,
TMEM278, TMEM33, TMEM37, TMEM38A, TMEM39A, TMEM39B, TMEM41A, TMEM41B, TMEM42, TMEM43, TMEM44, TMEM45A, TMEM45B, TMEM50A, TMEM50B, TMEM51, TMEM51-AS1, TMEM52, TMEM53, TMEM59, TMEM60, TMEM62, TMEM63A, TMEM64, TMEM65,
TMEM68, TMEM69, TMEM70, TMEM79, TMEM80, TMEM82, TMEM86B, TMEM87A, TMEM87B, TMEM91, TMEM94, TMEM97, TMEM9B, TMF1, TMIGD1, TMOD3, TMPO, TMPPE, TMSB10, TMT1A, TMT1B, TMTC2, TMTC3, TMUB2, TMX1,
TMX2, TMX2-CTNND1, TMX3, TMX4, TNFAIP1, TNFAIP3, TNFAIP8, TNFRSF10B, TNFRSF10D, TNFRSF12A, TNFRSF19, TNFRSF1A, TNFRSF21, TNFRSF6B, TNFSF10, TNFSF13, TNFSF14, TNIP2, TNKS, TNKS2, TNNC1, TNNC2, TNNI2, TNP2, TNPO1,
TNPO2, TNPO3, TNRC18, TNRC6A, TNRC6B, TNS1, TNS2, TNS3, TOB1, TOB2, TOB2P1, TOE1, TOGARAM1, TOLLIP, TOM1, TOM1L1, TOM1L2, TOMM20, TOMM20L, TOMM22, TOMM34, TOMM40, TOMM40L, TOMM5, TOMM6,
TOMM7, TOMM70, TONSL, TOP1, TOP1MT, TOP2A, TOP2B, TOP3A, TOP3B, TOP6BL, TOPBP1, TOPORS, TOR1A, TOR1AIP1, TOR1AIP2, TOR1B, TOR2A, TOR3A, TOR4A, TOX3, TOX4, TP53, TP53BP2, TP53I3, TP53INP1,
TP53INP2, TP53RK, TP53TG1, TPCN1, TPD52, TPD52L2, TPGS1, TPGS2, TPH2, TPI1, TPI1P2, TPK1, TPM4, TPMT, TPP2, TPR, TPRA1, TPRG1L, TPRKB, TPRN, TPST1, TPT1, TPX2, TRA2A, TRA2B,
TRABD2A, TRADD, TRAF1, TRAF2, TRAF3, TRAF3IP2, TRAF3IP2-AS1, TRAF4, TRAF6, TRAF7, TRAFD1, TRAIP, TRAK2, TRAM1, TRAM2, TRAP1, TRAPPC1, TRAPPC10, TRAPPC11, TRAPPC12, TRAPPC13, TRAPPC14, TRAPPC2B, TRAPPC2L, TRAPPC3,
TRAPPC4, TRAPPC6A, TRAPPC6B, TRAPPC8, TRAPPC9, TRDMT1, TREH, TREX1, TRIAP1, TRIB1, TRIB3, TRIM11, TRIM13, TRIM14, TRIM15, TRIM16, TRIM23, TRIM24, TRIM25, TRIM28, TRIM32, TRIM33, TRIM35, TRIM37, TRIM38,
TRIM4, TRIM41, TRIM44, TRIM46, TRIM47, TRIM5, TRIM52, TRIM56, TRIM59, TRIM65, TRIM7, TRIM71, TRIM8, TRIO, TRIP10, TRIP11, TRIP12, TRIP13, TRIP4, TRIQK, TRIR, TRMO, TRMT1, TRMT10A, TRMT10C,
TRMT11, TRMT112, TRMT13, TRMT1L, TRMT2A, TRMT44, TRMT5, TRMT6, TRMT61A, TRMT61B, TRMU, TRNAU1AP, TRNP1, TRNT1, TROAP, TRPC1, TRPC4AP, TRPM7, TRPT1, TRPV2, TRRAP, TRUB1, TRUB2, TSACC, TSC1,
TSC2, TSC22D2, TSC22D4, TSEN15, TSEN2, TSEN34, TSEN54, TSFM, TSG101, TSGA10, TSHZ1, TSKU, TSLIG1, TSLIG2, TSLIG3A, TSLIG3B, TSN, TSNARE1, TSNAX, TSNAX-DISC1, TSNAXIP1, TSPAN13, TSPAN17, TSPAN31, TSPAN33,
TSPAN4, TSPAN6, TSPAN8, TSPO2, TSPYL1, TSPYL4, TSR1, TSR2, TSR3, TSSC4, TSSK6, TST, TSTD2, TTBK2, TTC1, TTC12, TTC13, TTC14, TTC16, TTC17, TTC19, TTC21A, TTC21B, TTC23, TTC23L,
TTC27, TTC28, TTC28-AS1, TTC3, TTC31, TTC32, TTC33, TTC38, TTC39B, TTC4, TTC41P, TTC5, TTC7A, TTC8, TTC9C, TTF2, TTI1, TTI2, TTK, TTLL11, TTLL12, TTLL4, TTLL5, TTLL9, TTPAL,
TTR, TTYH3, TUBA1B, TUBA1C, TUBA4A, TUBA4B, TUBB2A, TUBB3, TUBB4B, TUBB6, TUBD1, TUBE1, TUBG1, TUBG2, TUBGCP2, TUBGCP3, TUBGCP4, TUBGCP5, TUBGCP6, TUFM, TUFT1, TUG1, TULP2, TULP3, TUSC2,
TUT1, TUT4, TUT7, TVP23B, TVP23C, TVP23C-CDRT4, TWF1, TWF2, TWNK, TXLNA, TXN, TXN2, TXNDC11, TXNDC12, TXNDC15, TXNDC16, TXNDC17, TXNDC5, TXNDC9, TXNIP, TXNL1, TXNL4A, TXNL4B, TYK2, TYMP,
TYMS, TYMSOS, TYSND1, TYW1, TYW1B, TYW3, TYW5, U2AF1, U2AF1L4, U2AF2, U2SURP, UACA, UAP1, UBA1, UBA2, UBA52, UBA6, UBA7, UBAC1, UBAC2, UBAC2-AS1, UBALD1, UBALD2, UBAP1, UBAP2,
UBAP2L, UBB, UBC, UBE2A, UBE2B, UBE2C, UBE2D2, UBE2D3, UBE2D4, UBE2E3, UBE2F, UBE2F-SCLY, UBE2G1, UBE2G2, UBE2H, UBE2I, UBE2J2, UBE2K, UBE2L3, UBE2M, UBE2N, UBE2O, UBE2Q1, UBE2Q2P1, UBE2Q2P2,
UBE2R2, UBE2S, UBE2T, UBE2V1, UBE2V2, UBE2W, UBE2Z, UBE3A, UBE3B, UBE3D, UBE4A, UBE4B, UBFD1, UBIAD1, UBL5, UBL7, UBLCP1, UBN2, UBOX5, UBP1, UBQLN1, UBQLN4, UBR1, UBR2, UBR3,
UBR4, UBR5, UBR7, UBTD1, UBTF, UBXN1, UBXN2A, UBXN2B, UBXN4, UBXN6, UBXN7, UBXN8, UCHL3, UCHL5, UCK2, UCKL1, UCP2, UEVLD, UFC1, UFD1, UFL1, UFM1, UFSP1, UFSP2, UGCG,
UGDH, UGGT1, UGGT2, UGP2, UGT2A3, UGT2B11, UGT2B4, UGT2B7, UHMK1, UHRF1, UHRF2, UIMC1, ULK3, ULK4, UMPS, UNC119, UNC13B, UNC13D, UNC45A, UNC50, UNC5CL, UNC79, UNC93A, UNC93B1, UNG,
UNK, UPF1, UPF2, UPF3A, UPK2, UPK3A, UPP1, UQCC1, UQCC2, UQCC3, UQCC4, UQCC5, UQCC6, UQCR10, UQCR11, UQCRB, UQCRC1, UQCRC2, UQCRH, UQCRQ, URB1, URB1-DT, URGCP, URGCP-MRPS24, URM1,
UROC1, UROD, UROS, USB1, USE1, USF1, USF3, USH1G, USO1, USP1, USP10, USP11, USP13, USP14, USP15, USP16, USP18, USP19, USP2, USP20, USP22, USP24, USP27X, USP28, USP3,
USP30, USP31, USP32, USP33, USP34, USP35, USP36, USP37, USP38, USP39, USP4, USP40, USP42, USP43, USP45, USP47, USP48, USP49, USP5, USP53, USP6NL, USP7, USP8, USP9X, USPL1,
UTP11, UTP14A, UTP14C, UTP15, UTP18, UTP23, UTP25, UTP3, UTP4, UTP6, UTS2B, UVRAG, UVSSA, UXS1, VAC14, VAMP1, VAMP2, VAMP4, VAMP5, VAMP8, VAPA, VASN, VASP, VAT1, VAV2,
VAX2, VCF1, VCF2, VCL, VCP, VCPIP1, VCPKMT, VDAC1, VDAC2, VDAC3, VEGFA, VEZF1, VEZT, VHL, VIL1, VIPAS39, VIRMA, VKORC1, VMA12, VMA22, VMAC, VMO1, VMP1, VNN1, VNN3P,
VOPP1, VPS11, VPS13A, VPS13B, VPS13C, VPS13D, VPS16, VPS18, VPS25, VPS26A, VPS26B, VPS26C, VPS28, VPS29, VPS33A, VPS33B, VPS35, VPS35L, VPS36, VPS37A, VPS37C, VPS37D, VPS45, VPS4A, VPS4B,
VPS50, VPS53, VPS54, VPS72, VPS9D1, VRK1, VRK2, VRK3, VSIG10, VSNL1, VTA1, VTI1A, VTI1B, VTN, VTRNA1-1, VTRNA1-2, VTRNA1-3, VWA1, VWCE, WAC, WAPL, WARS1, WARS2, WASF1, WASF2,
WASH2P, WASH3P, WASH5P, WASH7P, WASHC1, WASHC2A, WASHC2C, WASHC3, WASHC4, WASHC5, WASL, WBP1, WBP11, WBP1L, WBP2, WBP4, WDCP, WDFY1, WDFY2, WDHD1, WDPCP, WDR1, WDR11, WDR12, WDR13,
WDR18, WDR19, WDR20, WDR24, WDR25, WDR26, WDR27, WDR3, WDR31, WDR33, WDR35, WDR36, WDR37, WDR38, WDR4, WDR41, WDR43, WDR45B, WDR47, WDR48, WDR5, WDR53, WDR54, WDR55, WDR59,
WDR5B, WDR6, WDR62, WDR7, WDR70, WDR73, WDR74, WDR75, WDR77, WDR81, WDR82, WDR83, WDR83OS, WDR87, WDR89, WDR90, WDR91, WDR93, WDSUB1, WDTC1, WEE1, WFDC3, WFIKKN1, WHAMM, WHAMMP3,
WIPF2, WIPI1, WIPI2, WNK1, WNK4, WNT2B, WRAP53, WRN, WRNIP1, WSB1, WTAP, WTIP, WWC2, WWC2-AS2, WWOX, WWP1, WWP2, WWTR1-AS1, XAB2, XBP1, XKR7, XKR9, XPA, XPC, XPNPEP1,
XPNPEP3, XPO1, XPO5, XPO6, XPOT, XPR1, XRCC1, XRCC2, XRCC3, XRCC4, XRCC5, XRCC6, XRN1, XRN2, XRRA1, XTBD1, XXYLT1, XYLB, XYLT2, YAE1, YAF2, YAP1, YARS1, YARS2, YBEY,
YBX1, YBX2, YBX3, YDJC, YEATS4, YES1, YIF1A, YIF1B, YIPF2, YIPF3, YIPF4, YIPF5, YIPF6, YJU2, YJU2B, YKT6, YLPM1, YME1L1, YOD1, YPEL1, YPEL2, YPEL3, YPEL5, YRDC, YTHDC1,
YTHDF1, YTHDF2, YTHDF3, YWHAB, YWHAE, YWHAG, YWHAH, YWHAH-AS1, YWHAQ, YWHAZ, YY1, YY1AP1, ZBBX, ZBED11, ZBED3, ZBED4, ZBED5, ZBED6, ZBED8, ZBED8L, ZBTB1, ZBTB10, ZBTB11, ZBTB14, ZBTB2,
ZBTB20, ZBTB21, ZBTB25, ZBTB26, ZBTB3, ZBTB34, ZBTB35, ZBTB37, ZBTB38, ZBTB4, ZBTB40, ZBTB41, ZBTB43, ZBTB44, ZBTB45, ZBTB48, ZBTB49, ZBTB5, ZBTB6, ZBTB7B, ZC2HC1C, ZC3H10, ZC3H11A, ZC3H12A, ZC3H12C,
ZC3H12D, ZC3H13, ZC3H14, ZC3H15, ZC3H18, ZC3H3, ZC3H4, ZC3H6, ZC3H7A, ZC3H8, ZC3HAV1, ZC3HC1, ZCCHC10, ZCCHC14, ZCCHC17, ZCCHC2, ZCCHC3, ZCCHC4, ZCCHC7, ZCCHC8, ZCCHC9, ZCRB1, ZCWPW1, ZDHHC1, ZDHHC12,
ZDHHC14, ZDHHC16, ZDHHC17, ZDHHC18, ZDHHC2, ZDHHC24, ZDHHC3, ZDHHC4, ZDHHC5, ZDHHC6, ZDHHC7, ZEB1, ZEB1-AS1, ZER1, ZFAND1, ZFAND2A, ZFAND2B, ZFAND3, ZFAND4, ZFAND5, ZFAND6, ZFAS1, ZFAT, ZFC3H1, ZFHX2,
ZFP1, ZFP14, ZFP30, ZFP36, ZFP36L1, ZFP36L2, ZFP37, ZFP62, ZFP64, ZFP69, ZFP69B, ZFP90, ZFP91, ZFP91-CNTF, ZFPL1, ZFPM1, ZFR, ZFTRAF1, ZFY, ZFYVE1, ZFYVE16, ZFYVE19, ZFYVE21, ZFYVE26, ZFYVE27,
ZFYVE9, ZGPAT, ZGRF1, ZHX1, ZHX1-C8orf76, ZHX2, ZIM2, ZKSCAN1, ZKSCAN2, ZKSCAN3, ZKSCAN4, ZKSCAN5, ZKSCAN8, ZMAT2, ZMAT3, ZMAT5, ZMIZ1, ZMIZ2, ZMPSTE24, ZMYM1, ZMYM6, ZMYND11, ZMYND12, ZNF10, ZNF101,
ZNF107, ZNF112, ZNF114, ZNF12, ZNF121, ZNF124, ZNF133, ZNF134, ZNF136, ZNF138, ZNF14, ZNF140, ZNF142, ZNF143, ZNF146, ZNF148, ZNF155, ZNF16, ZNF165, ZNF169, ZNF17, ZNF174, ZNF175, ZNF18, ZNF180,
ZNF181, ZNF184, ZNF189, ZNF195, ZNF2, ZNF20, ZNF200, ZNF202, ZNF205, ZNF207, ZNF211, ZNF212, ZNF213, ZNF219, ZNF221, ZNF222, ZNF223, ZNF224, ZNF225, ZNF226, ZNF227, ZNF23, ZNF230, ZNF234, ZNF235,
ZNF236, ZNF24, ZNF248, ZNF25, ZNF250, ZNF251, ZNF252P, ZNF252P-AS1, ZNF253, ZNF256, ZNF26, ZNF260, ZNF263, ZNF264, ZNF266, ZNF267, ZNF268, ZNF271P, ZNF273, ZNF274, ZNF276, ZNF277, ZNF280A, ZNF280C, ZNF281,
ZNF282, ZNF284, ZNF286A, ZNF286B, ZNF292, ZNF296, ZNF3, ZNF30, ZNF300, ZNF304, ZNF318, ZNF319, ZNF321P, ZNF322, ZNF324, ZNF324B, ZNF326, ZNF331, ZNF333, ZNF335, ZNF337, ZNF33A, ZNF33B, ZNF34, ZNF341,
ZNF343, ZNF345, ZNF346, ZNF350, ZNF354A, ZNF354B, ZNF362, ZNF367, ZNF37A, ZNF37BP, ZNF382, ZNF384, ZNF391, ZNF394, ZNF397, ZNF398, ZNF408, ZNF410, ZNF414, ZNF416, ZNF417, ZNF420, ZNF425, ZNF426, ZNF428,
ZNF429, ZNF431, ZNF432, ZNF436, ZNF436-AS1, ZNF438, ZNF44, ZNF440, ZNF441, ZNF442, ZNF443, ZNF444, ZNF445, ZNF446, ZNF449, ZNF45, ZNF451, ZNF460, ZNF461, ZNF473, ZNF48, ZNF484, ZNF487, ZNF490, ZNF491,
ZNF496, ZNF497, ZNF500, ZNF501, ZNF503, ZNF503-AS2, ZNF507, ZNF511, ZNF512, ZNF512B, ZNF513, ZNF516, ZNF517, ZNF518A, ZNF524, ZNF526, ZNF527, ZNF528, ZNF529, ZNF530, ZNF543, ZNF544, ZNF546, ZNF547, ZNF548,
ZNF549, ZNF551, ZNF552, ZNF554, ZNF555, ZNF556, ZNF557, ZNF561, ZNF562, ZNF563, ZNF564, ZNF565, ZNF566, ZNF569, ZNF57, ZNF570, ZNF571, ZNF572, ZNF573, ZNF574, ZNF576, ZNF579, ZNF580, ZNF581, ZNF584,
ZNF585A, ZNF587, ZNF589, ZNF592, ZNF593, ZNF596, ZNF598, ZNF599, ZNF600, ZNF605, ZNF606, ZNF613, ZNF614, ZNF615, ZNF616, ZNF620, ZNF621, ZNF622, ZNF623, ZNF624, ZNF625, ZNF625-ZNF20, ZNF627, ZNF628, ZNF629,
ZNF638, ZNF639, ZNF644, ZNF646, ZNF649, ZNF652, ZNF653, ZNF655, ZNF660, ZNF664, ZNF664-FAM101A, ZNF668, ZNF669, ZNF670, ZNF670-ZNF695, ZNF672, ZNF678, ZNF680, ZNF684, ZNF687, ZNF688, ZNF689, ZNF69, ZNF691, ZNF692, ZNF695,
ZNF696, ZNF7, ZNF700, ZNF701, ZNF703, ZNF704, ZNF706, ZNF707, ZNF709, ZNF710, ZNF714, ZNF721, ZNF724, ZNF74, ZNF740, ZNF747, ZNF749, ZNF750, ZNF76, ZNF761, ZNF764, ZNF766, ZNF767P, ZNF768, ZNF77,
ZNF770, ZNF771, ZNF772, ZNF775, ZNF777, ZNF778, ZNF780A, ZNF780B, ZNF781, ZNF782, ZNF783, ZNF784, ZNF786, ZNF787, ZNF789, ZNF79, ZNF790, ZNF791, ZNF799, ZNF8, ZNF800, ZNF805, ZNF808, ZNF81, ZNF813,
ZNF815P, ZNF816, ZNF816-ZNF321P, ZNF821, ZNF823, ZNF827, ZNF830, ZNF837, ZNF839, ZNF84, ZNF843, ZNF846, ZNF850, ZNF860, ZNF862, ZNF878, ZNF91, ZNF92, ZNFX1, ZNG1A, ZNG1B, ZNG1C, ZNG1E, ZNG1F, ZNHIT1,
ZNHIT2, ZNHIT3, ZNHIT6, ZNRD2, ZNRF1, ZNRF2, ZNRF2P1, ZNRF2P2, ZNRF3, ZRANB2, ZRANB3, ZRSR2, ZSCAN12, ZSCAN16, ZSCAN2, ZSCAN20, ZSCAN21, ZSCAN22, ZSCAN25, ZSCAN26, ZSCAN29, ZSCAN30, ZSCAN31, ZSCAN32, ZSCAN9,
ZSWIM1, ZSWIM3, ZSWIM7, ZSWIM8, ZUP1, ZW10, ZWILCH, ZWINT, ZXDC, ZYX, ZZEF1, ZZZ3
